PMC10253478__F1
Homo sapiens, Harmonizome dataset PFOCR Pathway Figure Associations 2024

Action of probiotics (Pathway Figure Optical Character Recognition, )

Study: PMC10253478
Link: https://pfocr.wikipathways.org/figures/PMC10253478__F1.html
Set type: pathway
Association: protein-pathway associations extracted from figures in published literature
Measurement: association by literature curation

Genes (15):
BDNF CORT FOXP3 GC IL2 IL4 MUC1 MUC13 MUC16 MUC2 MUC4 MUC5B MUC6 TLR10 TLR2
